Organism: Homo sapiens
Source: Harmonizome dataset HMDB Metabolites of Enzymes
Set type: metabolite
Association: protein-metabolite associations by manual literature curation
Measurement: association by literature curation

Genes (34):
- APOA1 (apolipoprotein A1)
- APOA4 (apolipoprotein A4)
- APOA5 (apolipoprotein A5)
- APOB (apolipoprotein B)
- APOC3 (apolipoprotein C3)
- APOE (apolipoprotein E)
- CD36 (CD36 molecule (CD36 blood group))
- CEL (carboxyl ester lipase)
- CES1 (carboxylesterase 1)
- CETP (cholesteryl ester transfer protein)
- CPT1A (carnitine palmitoyltransferase 1A)
- CPT1B (carnitine palmitoyltransferase 1B)
- CPT2 (carnitine palmitoyltransferase 2)
- DGAT1 (diacylglycerol O-acyltransferase 1)
- DGAT2 (diacylglycerol O-acyltransferase 2)
- LIPA (lipase A, lysosomal acid type)
- LIPC (lipase C, hepatic type)
- LIPE (lipase E, hormone sensitive type)
- LIPF (lipase F, gastric type)
- LIPG (lipase G, endothelial type)
- LPL (lipoprotein lipase)
- MGLL (monoglyceride lipase)
- MOGAT1 (monoacylglycerol O-acyltransferase 1)
- MOGAT2 (monoacylglycerol O-acyltransferase 2)
- MOGAT3 (monoacylglycerol O-acyltransferase 3)
- MTTP (microsomal triglyceride transfer protein)
- P4HB (prolyl 4-hydroxylase subunit beta)
- PLB1 (phospholipase B1)
- PNLIP (pancreatic lipase)
- PNLIPRP1 (pancreatic lipase related protein 1)
- PNLIPRP2 (pancreatic lipase related protein 2 (gene/pseudogene))
- PNPLA3 (patatin like domain 3, 1-acylglycerol-3-phosphate O-acyltransferase)
- PNPLA4 (patatin like domain 4, phospholipase and triacylglycerol lipase)
- SLC27A1 (solute carrier family 27 member 1)

Set: TG(18:2(9Z,12Z)/22:4(7Z,10Z,13Z,16Z)/22:6(4Z,7Z,10Z,13Z,16Z,19Z))
Link: http://www.hmdb.ca/metabolites/HMDB52724
